# Frontal release signs

Organism: Homo sapiens
Source: Human Phenotype Ontology gene annotations

Primitive reflexes traditionally held to be a sign of disorders that affect the frontal lobes.

Genes with this phenotype in their diseases (4):
- WDR45 (WD repeat domain 45): neurodegeneration with brain iron accumulation 5 (OMIM:300894); Beta-propeller protein-associated neurodegeneration (ORPHA:329284, frequent)
- MAPT (microtubule associated protein tau): supranuclear palsy, progressive, 1 (OMIM:601104); Progressive supranuclear palsy-corticobasal syndrome (ORPHA:240103)
- TBP (TATA-box binding protein): spinocerebellar ataxia type 17 (OMIM:607136)
- CHMP2B (charged multivesicular body protein 2B): frontotemporal dementia and/or amyotrophic lateral sclerosis 7 (OMIM:600795)

Identifier: HP:0000743
Synonyms: Frontal release reflexes
Parent terms: is a Abnormality of movement
